Organism: Rattus norvegicus
Source: Gene Ontology annotations
Aspect: cellular component
Evidence codes: IEA electronic annotation; ISO sequence orthology

Genes annotated directly (2):
- Prkca (protein kinase C, alpha): part of, ISO
- Itgb3 (integrin subunit beta 3): part of, IEA; ISO

GO term: alphav-beta3 integrin-PKCalpha complex
A protein complex that consists of an alphav-beta3 integrin complex bound to protein kinase C alpha.
Identifier: GO:0035866
Synonyms: alphav-beta3 integrin-PKCa complex; alphav-beta3 integrin-protein kinase C alpha complex
Parent terms: is a plasma membrane protein complex
